muscle cell of coxal tergal remotor muscle 48a
Drosophila melanogaster, FlyBase phenotype annotations (phenotypic class, or the anatomical structure affected)

Any muscle cell (FBbt:00005074) that is part of some coxal tergal remotor muscle 48a (FBbt:00058898).

Identifier: FBbt:00003377
Synonyms: DVM 48a cell
Parent terms: is a coxal tergal remotor muscle cell; part of coxal tergal remotor muscle 48a

Genes whose perturbation gives this phenotype (2):
- vtw (vertical wings): vtw<1> PMID:410901; vtw<2> PMID:410901
- wupA (wings up A): wupA<hdp-3> PMID:8052239; wupA<hdp-2> PMID:410901; wupA<hdp-2> PMID:1899228
